Curated Gene Ontology annotations of one organism
Evidence codes: IDA direct assay; IMP mutant phenotype

target-directed miRNA degradation (biological process, GO:0140958)
- 2 (Herpesvirus saimiri) HSUR1 small nuclear RNA (Saimiriine gammaherpesvirus 2 (Herpesvirus saimiri) HSUR1 small nuclear RNA): involved in, IDA PMID:33184237

miRNA inhibitor activity via base-pairing (molecular function, GO:0140869)
- 2 (Herpesvirus saimiri) HSUR1 small nuclear RNA: enables, IMP (has input RNAcentral:URS0000233054_9606; part of target-directed miRNA degradation) PMID:33184237

Organism: Saimiriine gammaherpesvirus 2
